Late inward sodium current (LISC)
Therapeutic Target Database, clinical trial target



Drugs by highest clinical status
Phase 3: GS-6615 (modulator)
